ZNF155 (zinc finger protein 155)
Homo sapiens, DoRothEA, low-confidence levels D and E

Confidence scale: A (highest, curated) to E (lowest, predicted from motifs or co-expression)

Confidence E, positive mode of regulation (79):
ABRAXAS2, AKAP8, AP1G1, ATMIN, BECN1, BNIP2, CHAMP1, CHD8, CYP2A6, DDX19B, DDX20, DDX42, DHX36, DIS3, DNAJC24, DYNC1LI2, EDRF1, ERVK3-1, FAF2, FBXO38, FBXW2, GOLGB1, GON4L, GTF3C4, HSPA1B,
IPO9, KBTBD4, KDM3B, KIAA0232, MASP2, MIEF1, MTPAP, MYSM1, NFX1, PIK3C3, POLR2B, POM121, RAD54L2, RALGAPB, RIPK1, RMP64, SCAF8, SCYL3, SEC23IP, SREK1, SUPT16H, TBCEL, TGFBRAP1, TPR, TRIM33,
TRMT6, TSPYL5, TSSK4, TSTD2, USP34, WRN, YTHDF2, ZBTB24, ZBTB39, ZCCHC4, ZIK1, ZKSCAN2, ZKSCAN8, ZNF134, ZNF200, ZNF230, ZNF256, ZNF275, ZNF287, ZNF304, ZNF350, ZNF45, ZNF629, ZNF699, ZNF773,
ZNF778, ZSCAN12, ZSCAN25, ZZEF1
